# Aplasia/Hypoplasia of the 5th finger

Organism: Homo sapiens
Source: Human Phenotype Ontology gene annotations

A small/hypoplastic or absent/aplastic 5th finger.

Genes with this phenotype in their diseases (1):
- WNT7A (Wnt family member 7A): Fuhrmann syndrome (OMIM:228930, frequent)

Further genes annotated to more specific terms (70):
- ALDH3A2 (aldehyde dehydrogenase 3 family member A2)
- ARID1A (AT-rich interaction domain 1A)
- ARID1B (AT-rich interaction domain 1B)
- ARID2 (AT-rich interaction domain 2)
- ATP6V1B2 (ATPase H+ transporting V1 subunit B2)
- BMP2 (bone morphogenetic protein 2)
- BMPR1B (bone morphogenetic protein receptor type 1B)
- CDKN1C (cyclin dependent kinase inhibitor 1C)
- CILK1 (ciliogenesis associated kinase 1)
- CNOT2 (CCR4-NOT transcription complex subunit 2)
- COL2A1 (collagen type II alpha 1 chain)
- COX4I1 (cytochrome c oxidase subunit 4I1)
- CUL7 (cullin 7)
- DOT1L (DOT1 like histone lysine methyltransferase)
- DPF2 (double PHD fingers 2)
- DVL1 (dishevelled segment polarity protein 1)
- EIF4A3 (eukaryotic translation initiation factor 4A3)
- ERF (ETS2 repressor factor)
- ERI1 (exoribonuclease 1)
- FGD1 (FYVE, RhoGEF and PH domain containing 1)
- GDF5 (growth differentiation factor 5)
- GeneID:105259599
- GJA1 (gap junction protein alpha 1)
- GNAS (GNAS complex locus)
- GNB2 (G protein subunit beta 2)
- HMGA2 (high mobility group AT-hook 2)
- HNRNPR (heterogeneous nuclear ribonucleoprotein R)
- HOXA13 (homeobox A13)
- HOXD13 (homeobox D13)
- IFT140 (intraflagellar transport 140)
- IGF2 (insulin like growth factor 2)
- KDM6A (lysine demethylase 6A)
- KIF15 (kinesin family member 15)
- KMT2A (lysine methyltransferase 2A)
- KMT2D (lysine methyltransferase 2D)
- MASP1 (MBL associated serine protease 1)
- MAU2 (MAU2 sister chromatid cohesion factor)
- MEIS2 (Meis homeobox 2)
- MYCN (MYCN proto-oncogene, bHLH transcription factor)
- NIN (ninein)
- NOG (noggin)
- OBSL1 (obscurin like cytoskeletal adaptor 1)
- PIK3C2A (phosphatidylinositol-4-phosphate 3-kinase catalytic subunit type 2 alpha)
- PKDCC (protein kinase domain containing, cytoplasmic)
- PLAG1 (PLAG1 zinc finger)
- PUF60 (poly(U) binding splicing factor 60)
- PUM1 (pumilio RNA binding family member 1)
- RAC1 (Rac family small GTPase 1)
- RAI1 (retinoic acid induced 1)
- RBBP8 (RB binding protein 8, endonuclease)
- ROR2 (ROR family WNT receptor 2)
- RPL17 (ribosomal protein L17)
- RUNX2 (RUNX family transcription factor 2)
- SF3B4 (splicing factor 3b subunit 4)
- SMARCA4 (SWI/SNF related BAF chromatin remodeling complex subunit ATPase 4)
- SMARCB1 (SWI/SNF related BAF chromatin remodeling complex subunit B1)
- SMARCC2 (SWI/SNF related BAF chromatin remodeling complex subunit C2)
- SMARCD1 (SWI/SNF related BAF chromatin remodeling complex subunit D1)
- SMARCE1 (SWI/SNF related BAF chromatin remodeling complex subunit E1)
- SMC3 (structural maintenance of chromosomes 3)
- SOX11 (SRY-box transcription factor 11)
- SOX4 (SRY-box transcription factor 4)
- SRCAP (Snf2 related CREBBP activator protein)
- TBC1D24 (TBC1 domain family member 24)
- TBX3 (T-box transcription factor 3)
- TBX5 (T-box transcription factor 5)
- TFAP2B (transcription factor AP-2 beta)
- WNT5A (Wnt family member 5A)
- ZMYM2 (zinc finger MYM-type containing 2)
- ZRSR2 (zinc finger CCCH-type, RNA binding motif and serine/arginine rich 2)

Identifier: HP:0006262
Synonyms: Absent/small little finger; Absent/small pinkie finger; Absent/small pinky finger; Absent/underdeveloped little finger; Absent/underdeveloped pinkie finger; Absent/underdeveloped pinky finger
Parent terms: is a Abnormal 5th finger morphology; is a Aplasia/Hypoplasia of fingers
Child terms with annotated genes: Short 5th finger (69); Aplasia of the 5th finger (6)
